SLC8A1-AS1 (SLC8A1 antisense RNA 1)
Homo sapiens, LncTarD

Negatively regulated targets (1):
- SLC8A1 (solute carrier family 8 member A1): Acute myocardial infarction, cGMP/PKG signaling pathway(+); PMID 30378115
